Organism: Rattus norvegicus
Source: Gene Ontology annotations
Aspect: molecular function
Evidence codes: IDA direct assay; IEA electronic annotation; ISO sequence orthology; ISS sequence or structural similarity

Genes annotated directly (3):
- Gpx5 (glutathione peroxidase 5): enables, ISS
- Prdx1l1: enables, IEA
- Prdx4: enables, IDA PMID:21212070; IEA; ISS; ISO

Genes annotated directly: enables, IEA; ISS; ISO (4):
Prdx1 Prdx2 Prdx3 Prdx5

GO term: thioredoxin-dependent peroxiredoxin activity
Catalysis of the reaction: [thioredoxin]-dithiol + a hydroperoxide = [thioredoxin]-disulfide + an alcohol + H2O.
Identifier: GO:0140824
Parent terms: is a peroxiredoxin activity
